microRNA set: GO0021675 nerve development
Species: Homo sapiens
Database: miEAA, miRWalk GO mature

microRNAs (35):
- hsa-miR-132-3p
- hsa-let-7d
- hsa-miR-18a-5p
- hsa-miR-101-3p
- hsa-miR-21-5p
- hsa-miR-519a-3p
- hsa-miR-215-5p
- hsa-miR-125b-5p
- hsa-miR-221-3p
- hsa-miR-154-5p
- hsa-let-7d-5p
- hsa-miR-374a-5p
- hsa-miR-26b-5p
- hsa-miR-192-5p
- hsa-miR-1-3p
- hsa-miR-98-5p
- hsa-miR-103a-3p
- hsa-miR-30a-5p
- hsa-miR-222-3p
- hsa-miR-335-5p
- hsa-miR-107
- hsa-miR-29a-3p
- hsa-let-7a-5p
- hsa-miR-210-3p
- hsa-miR-22-3p
- hsa-miR-130a-3p
- hsa-miR-124-3p
- hsa-let-7c-5p
- hsa-miR-425-5p
- hsa-miR-200c-3p
- hsa-miR-130b-3p
- hsa-miR-16-5p
- hsa-let-7b-5p
- hsa-miR-29c-3p
- hsa-miR-296-3p
